Phenotype: chromosome/plasmid maintenance: decreased
Species: Candida albicans SC5314
Database: Candida Genome Database phenotype annotations
Description: The stable maintenance of chromosomes or plasmids.
Child terms with annotated genes: chromosome/plasmid maintenance: decreased (hydroxyurea) (1)

Genes whose perturbation gives this phenotype (1):
- MEC1 (protein kinase): null, homozygous diploid, classical genetics, increase in genome instability PMID:21511048
